# transcription factor TFIIE complex

Organism: Candida albicans SC5314
Source: Gene Ontology annotations
Aspect: cellular component
Evidence codes: IBA biological aspect of ancestor

A transcription factor which in humans consists of a complex of two alpha and two beta chains. Recruits TFIIH to the initiation complex and helps activate both RNA polymerase II and TFIIH.

Genes annotated directly (2):
- TFA1 (transcription factor TFIIE subunit): part of, IBA
- CAALFM_C110120CA (transcription factor TFIIE subunit): part of, IBA

Identifier: GO:0005673
Parent terms: is a RNA polymerase II transcription regulator complex; part of RNA polymerase II, holoenzyme
